DNA ligase IV complex (GO:0032807)
Homo sapiens, miEAA, GO Annotations indirect mature

microRNAs (3):
hsa-miR-132-3p hsa-miR-16-5p hsa-miR-26b-5p
